Organism: Homo sapiens
Source: Harmonizome dataset Pathway Commons Protein-Protein Interactions
Set type: interacting protein
Association: protein-protein associations from low-throughput or high-throughput protein-protein interaction data
Measurement: association by data aggregation

Genes (36):
WDR20, POLR1C, WDR48, P3H3, TLL2, ADAMTS2, YWHAH, PKN2, PLOD3, FBXW5, USP12, DDR2, TK1, P3H1, BMP1, YWHAB, PPIB, P3H2, PCOLCE2, SURF2, TLL1, ADAMTS14, UBXN1, PCOLCE, PLOD1,
FYN, ANXA7, PDHA1, ADAMTS3, COLGALT1, CRTAP, PLOD2, ITGAV, PIN1, OPTN, COLGALT2

Set: COL11A2
collagen, type XI, alpha 2. This gene encodes one of the two alpha chains of type XI collagen, a minor fibrillar collagen. It is located on chromosome 6 very close to but separate from the gene for retinoid X receptor beta. Type XI collagen is a heterotrimer but the third alpha chain is a post-translationally modified alpha 1 type II chain. Proteolytic processing of this type XI chain produces PARP, a proline/arginine-rich protein that is an amino terminal domain. Mutations in this gene are associated with type III Stickler syndrome, otospondylomegaepiphyseal dysplasia (OSMED syndrome), Weissenbacher-Zweymuller syndrome, autosomal dominant non-syndromic sensorineural type 13 deafness (DFNA13), and autosomal recessive non-syndromic sensorineural type 53 deafness (DFNB53). Alternative splicing results in multiple transcript variants. A related pseudogene is located nearby on chromosome 6. [provided by RefSeq, Jul 2009] (NCBI Entrez Gene Database, 1302)
Link: http://www.ncbi.nlm.nih.gov/gene/1302
